AV node cell action potential (GO:0086016)
Homo sapiens, miEAA, GO Annotations indirect mature

microRNAs (20):
hsa-miR-4299, hsa-miR-4446-5p, hsa-miR-4755-5p, hsa-miR-5006-3p, hsa-miR-1225-3p, hsa-miR-4710, hsa-miR-4471, hsa-miR-4530, hsa-miR-8059, hsa-miR-6883-3p, hsa-miR-3162-3p, hsa-miR-582-3p, hsa-miR-7855-5p, hsa-miR-761, hsa-miR-122-5p, hsa-miR-657, hsa-miR-214-3p, hsa-miR-1233-3p, hsa-miR-3619-5p, hsa-miR-192-5p
